Phenotype: inviable binucleate aseptate cell with cell cycle arrest at mitotic G2/M phase transition before cell separation
Species: Schizosaccharomyces pombe
Database: PomBase single-locus phenotype annotations
Description: A cell phenotype observed in the vegetative growth phase of the life cycle in which a cell is inviable and has two nuclei but no septum, and the mitotic cell cycle is arrested with nuclei at the mitotic G2/M phase transition.
Identifier: FYPO:0003825
Synonyms: inviable binucleate aseptate cell with cell cycle arrest at mitotic G2/M phase transition before cell separation during vegetative growth; inviable binucleate aseptate cell with mitotic cell cycle arrest at G2/M before cytokinesis; inviable binucleate aseptate cell with mitotic cell cycle arrest at G2/M phase transition before cell separation; inviable binucleate aseptate cell with mitotic G2/M phase transition arrest before cell separation; inviable binucleate cell with mitotic cell cycle arrest at G2/M before division septum assembly; inviable cell with nuclear division arrest at G2/M without septation (normal cell length)
Parent terms: is a abnormal cell cycle arrest at mitotic G2/M phase transition; is a inviable binucleate aseptate cell with mitotic cell cycle arrest before cell separation

Genes whose perturbation gives this phenotype (3):
- clp1 (Cdc14 family protein phosphatase Clp1): clp1delta (deletion, microscopy) PMID:11448769
- cdc15 (F-BAR domain protein Cdc15): cdc15-140 (unknown, Not assayed or wild type, microscopy) PMID:9649519; cdc15-140 (unknown, Not assayed or wild type, microscopy) PMID:23966468
- bgs1 (primary septum and spore wall linear 1,3-beta-glucan synthase catalytic subunit Bgs1): cps1-UV1 (unknown, Not assayed or wild type, microscopy) PMID:10704373; cps1-191 (unknown, Not assayed or wild type, microscopy) PMID:10704373
